Gene list: 3'-5' exonuclease activity (GO:0008408)
Species: Caenorhabditis elegans
Database: WormEnrichr library GO Molecular Function AutoRIF
Set type: genes linked to the term through PubMed papers that mention both

Genes (22):
- ape-1 (Apoptotic enhancer 1 protein)
- apn-1 (Apurinic-apyrimidinic endonuclease)
- ccf-1 (CCR4-NOT transcription complex subunit 7)
- cps-6 (Endonuclease G, mitochondrial)
- crn-1 (Flap endonuclease 1)
- crn-4 (3'-5' exonuclease crn-4)
- crn-5 (Exosome complex component RRP46 homolog)
- dcs-1 (5'-(N(7)-methyl 5'-triphosphoguanosine)-;m7GpppX diphosphatase)
- dom-3 (Decapping nuclease dom-3)
- exo-3 (DNA-(apurinic or apyrimidinic site) endonuclease;exodeoxyribonuclease III)
- F15E6.3 (Glycine-rich cell wall structural protein)
- gld-1 (Female germline-specific tumor suppressor gld-1)
- gld-2 (Poly(A) RNA polymerase gld-2;polynucleotide adenylyltransferase)
- mut-7 (Exonuclease mut-7)
- paxt-1 (Partner of xrn-2 protein 1)
- rde-1 (Piwi domain-containing protein)
- rde-2 (CABIT domain-containing protein;SH2 domain-containing protein)
- rde-4 (DRBM domain-containing protein)
- sdn-1 (Syndecan;putative syndecan)
- wrn-1 (ATP-dependent helicase wrn-1)
- xrn-1 (5'-3' exoribonuclease 1)
- xrn-2 (5'-3' exoribonuclease 2 homolog)
